# gonadal lineage variant

Organism: Caenorhabditis elegans
Source: WormBase phenotype annotations

The descendants of a gonadal precursor cell exhibit altered developmental programs compared to their counterparts in control animals.

Genes whose perturbation gives this phenotype (1):
- gon-2 (LSDAT_euk domain-containing protein;Transient receptor potential channel): (allele) WB:WBVar00241100

Further genes annotated to more specific terms (4):
tcl-2, tra-1, cki-1, gon-4

Identifier: WBPhenotype:0000836
Parent terms: is a postembryonic cell lineage variant
Child terms with annotated genes: hermaphrodite gonadal lineage variant (5)
